oleoyl-CoA ligase activity
Bos taurus, Gene Ontology annotations

Catalysis of the reaction: ATP + oleic acid + CoA = AMP + diphosphate + oleoyl-CoA.

Identifier: GO:0090434
Synonyms: oleoyl-CoA synthetase activity
Parent terms: is a long-chain fatty acid-CoA ligase activity
Aspect: molecular function
Evidence codes: IBA biological aspect of ancestor; IEA electronic annotation

Genes annotated directly (2):
- ACSL5 (acyl-CoA synthetase long chain family member 5): enables, IEA
- SLC27A1 (solute carrier family 27 member 1): enables, IBA; IEA
